Organism: Homo sapiens
Source: Enrichr library Rummagene transcription factors
Set type: gene sets mined from supplementary tables of open-access papers
Resource: https://rummagene.com/

Genes (235):
MAD2L1, CPOX, RPS2, FAM50A, NOP16, SNRPGP15, RPL11, RUNX1, SNRPD1, PSMA7, SF3B3, POLG, DTYMK, H2AC20, COA7, TOMM22, MRPL55, EXOSC7, TPT1P8, MST1L, NUTF2, DHODH, DDB1, SMARCB1, RPL12,
POLR2L, PRPF38B, BCLAF1, IMPDH2, POLE, ELOB, MRPL43, POT1, RPL23A, MASTL, YARS2, RPL26L1, ACTB, DPAGT1, RRM2, DKC1, PRMT5, SMC3, UBL5, GATA3, SLC25A3, SDHD, IDH3A, SDHB, CHERP,
RPS18, POLR3A, HAMP, PRPF38A, RPL37AP8, SF3A1, NIP7, POLR2G, ADSL, LDB1, MST1, SNRPB, ATP5ME, STRAP, SNRPG, TTC27, NAA10, POLR1A, WDR77, E2F6, TUBB, HCFC1, HMBS, SRSF1, EIF3F,
PRPF19, OSGEP, RPL17, BUD31, CHEK1, EIF6, CCT4, HNRNPU, UMPS, H2BC11, MRPL41, SF3B1, CCT2, PGK1, MARS2, DDX19A, RPS15A, PPP1R7, PPP1R15B, MTBP, CLTC, PUF60, TIMM8A, ZC3H18, GGPS1,
H2BC13, LAS1L, RUVBL1, TPR, CFL1, GINS2, EEF1A1P5, PHF5A, MCM3, POLR2E, THOC1, KPNB1, RPL38, EEF1A1, MRPL12, RPL28, MRPL18, LRPPRC, SDHA, OGDH, HSPE1, POLA1, MICOS10, RPL8, SMG6,
RPL37, RPL26, FEN1, RPS3A, COX5A, COX18, SMG1, TYMS, KIF11, RAE1, SMC4, CHMP2A, NOC4L, RPS19BP1, PELO, ABCE1, ATP6V1G1, WDR7, EEF2, TSR2, CARS2, TONSL, SNRNP200, TUBA1B, POLR2K,
RCC1L, MRPS14, SF3A2, PSMD12, SART3, PDRG1, PRPF8, PAK1IP1, GABPA, COXFA4, TRMT112, SSRP1, SNRNP70, ATP6V1A, SON, DNMT1, TPI1, EIF4A3, RPL4, ZCRB1, CDCA8, AHCY, CHCHD1, POLD1, SMU1,
EIF2S1, MRPS11, PSMG4, SNRPA1, NUP54, COX6C, RPL37A, PET117, DERL2, MRPS23, POLR3K, MLST8, POLR3H, ATP1B3, TAF6, PPP4C, FECH, ACO2, HTATSF1, EP400, MRPL10, NOP53, SNU13, COX6A1, RPS13,
BANF1, SAP18, RSL1D1, DNM2, CEP192, CTPS1, TPT1, PDCD11, PPP1R10, ATP1A1, RPS20, PI4KA, RPS8, GPN1, PAICS, CDC5L, RPL18A, RPS27A, CTCF, RPL27A, UBE2M, ABCG1, THOC5, RNGTT, CRLS1,
RPS10, RRP9, RPL7A, SF1, DDX5, AQR, GPX4, RPS29, RAN, PRPF6

Set: PMC9341507-supp Gr.266924.120 Supplemental Table S4.xlsx-B Jurkat Pref essential-MYB MYB
Study: PMC9341507
